# IRX1 (iroquois homeobox 1)

Organism: Homo sapiens
Source: ChEA3 tissue library, upper GI
Content: genes co-expressed with the factor in samples of this tissue

Co-expressed genes (300):
TSPEAR, DPYS, CYP4F23P, ACSM5, CTC-295J13.3, RP11-551L14.8, SLC25A24P1, TP53TG3D, RP11-496I2.5, LINC03040, TRIM17, PRSS44P, NBEAP3, GAPDHS, DUXAP8, ANKRD20A17P, RP11-141C7.5, RP11-369J21.13, RPL29P23, LINC03124, DDIT4L, CALML3, NBPF5P, AC073464.7, RP11-392E22.5,
RP11-69H7.2, RP11-55J15.2, OR6E1P, CYP4F25P, PCBP2P1, RP11-690I21.3, TSSK2, ADAM21, AQP2, RP11-96A1.4, ACOT6, PPP1R2P1, RP11-303G3.6, AC003958.1, KRT41P, AC010547.9, RP11-23J9.6, SNX18P26, SIGLEC22P, AL450992.6, CATSPERZ, XXBAC-BPG181B23.6, TSSK1B, PRSS51, CTD-2285G11.1,
CTD-2547E10.6, WHR1B, RP11-84A14.6, PPP1R2, RP11-15B24.3, AC018804.6, AC010642.2, NUP210P3, TRBV27, AP005242.1, UBE2L4, KRTAP5-2, IFITM4P, AC096579.13, GPR79P, TRGV2, DPPA2P4, SAA4, CH17-478G19.2, AGAP13P, AC007272.3, RP11-403I13.9, RP11-58C22.1, AC114737.3, OR1H1P,
CLDN34, RP11-885B4.2, SAA2-SAA4, ANTXRLP1, PDZK1P1, MED28P7, RP3-511B24.5, RP11-702H23.2, RP11-274B21.13, C5orf67, IGKJ2, RP11-231I13.2, RPL23AP1, HHATL, RP11-73B2.6, OR5BK1P, OR7E28P, RP11-495P10.10, MT1DP, DRC11L, CYP4A26P, CYP2G1P, DEFB109B, AC027682.1, IGKJ1,
PGBD4P3, CDRT15, RP11-403P17.5, RBMY2CP, RBMY2DP, BP-2171C21.2, IGHGP, PARP4P3, RP11-100G15.12, RP11-1036E20.7, IMPA1P1, HCG22, TPBGL, XXBAC-BPG32J3.20, AC131097.4, RP11-157L3.6, OR8T1P, AC007389.1, RNF2P1, RP11-645C24.4, LDC1P, TUBA3E, MYBPC1, RP5-1173I20.1, ANTXRL,
RP11-402G3.5, BMS1P7, TMSB4XP6, NLRP3P1, REG3G, TUBA3D, BMS1P3, OOSP1, AC004381.8, RP11-236F9.2, FAM25BP, SPATA20P1, CTD-2313N18.7, RP11-1221G12.2, SFTA3, IGKJ4, AC055876.1, RNY4P13, RBMY2BP, NBPF7P, KCNK4, GCSHP3, OR6F1, RP11-404P21.9, SIGLEC6,
CEACAM20, RP11-262H14.11, OR5BT1P, AC144568.4, RP11-403I13.4, SPDYE18, RP11-192N10.2, HPD, SPTLC1P1, UBE2L2, RP11-193F5.4, RP11-132M7.2, TTN, RP11-403F21.4, RP11-119J18.1, FAM238A, CDRT15P1, RP3-465N24.5, RP11-119D9.4, TRGV1, GRIFIN, RP11-23J9.7, AP002884.2, UBE2Q2P11, RP11-119F19.4,
BMS1P21, OR52V1P, FAM90A12, ANKRD18CP, NUS1P2, TRGV3, IGHE, UMOD, PKD1L3, IFNWP19, RP11-12A20.11, RAB40AL, VWFP1, TRGV5, AKR1C8, MRPS6P2, RP11-848G14.2, DUXAP9, RP11-343C2.9, RP13-210D15.9, CTD-2575K13.6, AC093724.2, KRT18P60, RP11-113K21.3, ST3GAL1P1,
CPO, FAM91A3P, CSPG4P13, RP11-723O4.3, RP11-50E11.2, RP11-506K19.1, LILRA3, C3orf85, RP11-65N13.6, NRN1L, CYP27B1, YTHDF3, OR5BA1P, HMGN2P27, PFN1P10, CTC-250P20.2, MAGEB17, MYOT, RP11-346M5.1, UOX, FRG2KP, ZNF705EP, TRGV4, RP11-402G3.3, ENPP7P4,
ORM1, FAM187B2P, AF001550.9, KRT18P7, CPSF1P1, HSFY2, HNRNPA1P7, ZP3RP, RP11-508N22.9, RP11-81A22.5, KRT37, CACNA1S, MAFIP, IGKJ3, HSD3BP5, SYT14P1, RP13-210D15.4, XX-FW81066F1.2, RP13-228J13.10, SERTM2, RNASE2, VENTXP6, ZBTB32, SLC6A21P, PCBP2,
RNF126P1, FAM25C, RP11-440I14.4, FGL1, RBBP4P2, C3orf80, MYH7, CAPN3, LDHAL6B, FDPSP7, IGKV1D-33, RP1-172N19.1, KRT8P47, CLCA3P, TRPV5, LA16C-60H5.7, AL365273.1, PRAC2, IGKV3OR2-268, MRPL35P3, AC092835.2, GOLGA8M, RP5-1065J22.4, MAL2, MT1CP,
HCG27, CSPG4P5, PPP1R2P10, CRP, EIF4BP2, CYP4F32P, LRRC37A15P, RBMY2AP, RPL23AP51, AC068279.3, GKN3P, RP11-106M3.2, FAM25A, ULK4P2, BLID, AC012501.3, RP11-123K3.4, CTD-2007N20.1, AC098826.5, HMGN2P36, BPIFB9P, NIPA2P1, RP11-343C2.7, RP11-613H2.1, FAM25G
